# nucleoside triphosphate diphosphatase activity

Organism: Escherichia coli K-12
Source: Gene Ontology annotations
Aspect: molecular function
Evidence codes: EXP inferred from experiment; IBA biological aspect of ancestor; IDA direct assay; IEA electronic annotation

Catalysis of the reaction: a nucleoside triphosphate + H2O = a nucleotide + H+ + diphosphate.

Genes annotated directly (6):
- rdgB (dITP/XTP pyrophosphatase): enables, IDA PMID:12297000; IEA
- yhdE (nucleoside triphosphate pyrophosphatase YhdE): enables, IDA PMID:24210219; IEA; IBA
- nudI (pyrimidine deoxynucleotide diphosphatase NudI): enables, EXP PMID:16766526; IEA
- mazG (nucleoside triphosphate pyrophosphohydrolase): enables, IDA PMID:12218018; IEA; IBA
- nudG (5-hydroxy-CTP diphosphatase): enables, IEA
- yceF (m(7)GTP pyrophosphatase): enables, IDA PMID:24210219; IEA; IBA

Further genes annotated to more specific terms (5):
dut mutT nudB ycaO ygjP

Identifier: GO:0047429
Synonyms: nucleoside-triphosphate diphosphatase activity; nucleoside-triphosphate diphosphohydrolase activity; nucleoside-triphosphate pyrophosphatase activity
Parent terms: is a pyrophosphatase activity
Child terms with annotated genes: dUTP diphosphatase activity (2); 8-oxo-7,8-dihydroguanosine triphosphate pyrophosphatase activity (2); dATP diphosphatase activity (1); 8-oxo-7,8-dihydrodeoxyguanosine triphosphate pyrophosphatase activity (2); dITP diphosphatase activity (1); dTTP diphosphatase activity (2); ITP diphosphatase activity (1); UTP diphosphatase activity (2); XTP diphosphatase activity (1); ATP diphosphatase activity (2); dCTP diphosphatase activity (2)
